regulation of melanin biosynthetic process
Drosophila melanogaster, Gene Ontology annotations

Any process that alters the frequency, rate or extent of the chemical reactions and pathways resulting in the formation of melanin.

Identifier: GO:0048021
Synonyms: regulation of melanin anabolism; regulation of melanin biosynthesis; regulation of melanin formation; regulation of melanin synthesis
Parent terms: is a regulation of secondary metabolite biosynthetic process
Regulates: regulates melanin biosynthetic process
Aspect: biological process
Evidence codes: IMP mutant phenotype; TAS traceable author statement

Genes annotated directly (1):
- y (yellow): involved in, IMP PMID:11934851; TAS PMID:12957543
